# Diniconazole

Organism: Homo sapiens
Source: DSigDB
Evidence: PubChem bioassay activity

Targets (7):
- NFE2L2 (NFE2 like bZIP transcription factor 2): Ratio Potency (uM) 34.3284 uM
- CYP19A1 (cytochrome P450 family 19 subfamily A member 1): Potency 58.7471 uM
- NR1I2 (nuclear receptor subfamily 1 group I member 2): Potency 7.9433 uM
- ESR1 (estrogen receptor 1): Potency 59.2703 uM; Ratio Potency (uM) 63.9986 uM; Potency 73.9582 uM; ER Potency (uM) 76.8517 uM
- NR3C1 (nuclear receptor subfamily 3 group C member 1): Potency 35.4813 uM; Potency 59.2703 uM
- AR (androgen receptor): Potency 21.0299 uM; Potency 28.1838 uM; Potency 73.9582 uM
- PPARG (peroxisome proliferator activated receptor gamma): Potency 52.8247 uM
